ZNF83 (zinc finger protein 83)
Homo sapiens, ChEA3 tissue library, heart

Content: genes co-expressed with the factor in samples of this tissue

Co-expressed genes (300):
ZNF677, PRKD3, DCAF16, TYW5, SANBR, ADARB1, ZNF765, ZNF585A, SS18L1, FAM161A, CLCN2, ZNF253, ST7L, AP1G1, SGK3, ZNF419, CATSPERG, MRI1, FNTA, SEC14L6, INIP, SMCR8, DYNC2LI1, ANKMY1, RPS6KA5,
MTBP, HERPUD2, AP003068.18, NIBAN3, ZNF440, GPN2, CEP76, NEK2, NTRK3, SGO2, CASP8, ACBD7, ANKRD36B, AK7, KCNAB3, IFT20, SLC27A5, CFAP74, PCDHA9, C12orf76, POLN, SLC35E3, TGFA, B3GALT1, TRPV4,
MAP3K15, ARSK, GCNT3, ACER3, TENM1, ELAPOR1, AMDHD1, INPP5F, RP11-386I23.1, FUT3, STAR, ACTG1P9, ATP10B, KB-1980E6.2, SLC16A2, MPZL3, GALR1, CFAP46, CCDC125, SLC26A8, THADA, KLF2P4, CEP41, TRPV1, SLC51A,
PLEKHD1, RIMKLBP2, LAX1, HMGB1P8, ABCC2, DCDC1, RP11-820K3.3, ANKRD36BP2, CLLU1, MDS2, SPATA21, RNASE10, RNF212, APOBEC3G, MZB1, SDR42E1, RP3-499B10.3, CCL28, KRT8P11, SLC9A4, AP1S3, DISP1, MFSD2B, SCML4, EEF1A1P4,
SULT1C4, ETF1P2, KLK10, SLC38A11, RP11-270M14.1, AC008686.1, TDRD12, RP11-52B19.10, OTOA, FCGR3B, FAM9B, FBXO24, RAET1K, RAET1E, FAM111A, UPP2, EVPL, AC083899.1, TRIQK, RPS11P6, MS4A4E, CAMK1G, RP13-130D24.1, RPL21P135, FAM90A24,
SPATA31C1, TTPA, RP11-402K9.1, DEF6, OTOG, CD70, RP11-1016B18.1, GSDMA, GALK2, KCNV2, SLC36A4, TSSK1A, TP53AIP1, PNPLA1, CPB2, ZNF556, C4orf36, ARHGAP42P4, USP9YP3, RP11-331G2.6, FRMPD2B, SLC6A11, AGGF1P3, KRT18P59, PDILT,
PKMP5, RGS8, P2RX3, LRTOMT, SHC1P2, PPP6C, GFRAL, GAPDHP20, SLC25A38P1, CKAP2P1, RP11-98P2.1, PPP1R26P2, RPSAP69, MROH8, PATE1, CNBD2, CACNA1B, ZNF33CP, ZBTB40, RPSAP5, BMP8B, AC007551.2, TNRC18P3, RP11-160H12.3, DDX6P2,
RP11-294C11.8, AC009518.2, RP11-15H7.2, RP11-28O3.1, KRTAP5-5, OR11H6, OR14C36, RP11-72M10.8, SIGLEC21P, OR7D1P, DUX4L19, OPN1MW, KRT76, UGT1A10, UBASH3A, ZFR2, MUC20P1, HSP90AA2P, PSG6, CIROZ, CHIAP2, TEX101, RP11-334E6.2, TMEM68, GNG3,
ZCWPW2, IKBKE, KCNC2, CD101, ARHGAP8, CC2D1A, TSPAN19, PROSER3, TMEM191C, PRDM7, TAOK2, PRELID3A, TRIM66, ZNF114, MANSC1, PSMD12, RP11-526A4.1, ADH4, KCNJ10, GSG1, SWSAP1, IL1R2, PSTPIP1, GCM1, DDX25,
BRPF1, SPC25, CXCL16, ZNF544, ZNF724, TNFRSF9, TAF8, RP11-212P7.1, TULP2, RP11-586D19.1, ABC7-42404400C24.1, MPPED1, MAGIX, SLC7A14, DAB1, NFKBIB, USP54, C16orf95, CTD-3105H18.18, C21orf58, EMC4, MMP8, SLIRP, KRT15, TREM1,
TWIST1, NAV3, MUC13, SDCCAG8, COQ7, USP33, NOS2P3, SIPA1L3, RAP1GAP, RP11-484L7.2, STAP2, USPL1, ARHGEF39, ERICH1, VRK2, IL7R, FRMPD1, MAP1LC3C, ZNF687, TSPEAR, ASB7, WIPF1, GTF2H2, GIMAP2, RP11-345J4.3,
C1orf216, EYS, DUSP19, ZNF566, CDH15, PSD4, DHODH, RP11-451G4.2, CNTN1, GMIP, KIF18B, ZNF486, TSSC2, POC1B, ZNF100, NEIL3, REXO1L1P, C16orf89, TONSL, USP19, PLD6, HLA-DQB1, NME6, ZFP64, SIGLEC14
